GO term: ribosome binding
Species: Candida albicans SC5314
Database: Gene Ontology annotations
Description: Binding to a ribosome.
Identifier: GO:0043022
Parent terms: is a ribonucleoprotein complex binding
Child terms with annotated genes: ribosomal large subunit binding (5); ribosomal small subunit binding (3); mitochondrial ribosome binding (1)
Aspect: molecular function
Evidence codes: IBA biological aspect of ancestor; IDA direct assay; IEA electronic annotation

Genes annotated directly (5):
- CAALFM_C306050CA (uncharacterized protein): enables, IEA; IBA
- CAALFM_C602470WA (signal recognition particle subunit): contributes to, IBA
- CAALFM_CR07080WA (translation initiation factor 6): enables, IEA
- MRS7 (Mrs7p): enables, IEA
- SNL1 (Snl1p): enables, IDA PMID:22635919

Genes annotated directly: enables, IBA (9):
- ASC1 (40S ribosomal protein RACK1)
- CAALFM_C102430CA (uncharacterized protein)
- CAALFM_C601350WA (E3 ubiquitin-protein ligase)
- EFT2 (elongation factor 2)
- RIA1 (GTPase)
- SEC61 (translocon subunit)
- SSH1 (Ssh1p)
- SUI2 (translation initiation factor eIF2 subunit alpha)
- ZUO1 (zuotin)

Further genes annotated to more specific terms (8):
- CAALFM_C105360CA (non-canonical poly(A) polymerase)
- CAALFM_C206200CA (GTPase)
- CAALFM_CR01820WA (uncharacterized protein)
- CAALFM_CR03950WA (uncharacterized protein)
- NMD3 (ribosome-binding protein)
- RLI1 (Fe-S cluster-binding ribosome biosynthesis protein)
- SUI1 (translation initiation factor eIF1)
- TIF3 (Tif3p)
